GO term: nucleotide catabolic process
Species: Nakaseomyces glabratus CBS 138
Database: Gene Ontology annotations
Description: The chemical reactions and pathways resulting in the breakdown of nucleotides, any nucleoside that is esterified with (ortho)phosphate or an oligophosphate at any hydroxyl group on the glycose moiety; may be mono-, di- or triphosphate; this definition includes cyclic-nucleotides (nucleoside cyclic phosphates).
Identifier: GO:0009166
Synonyms: nucleotide breakdown; nucleotide catabolism; nucleotide degradation
Parent terms: is a nucleotide metabolic process; is a nucleoside phosphate catabolic process
Child terms with annotated genes: purine nucleotide catabolic process (11); pyrimidine nucleotide catabolic process (1); deoxyribonucleoside triphosphate catabolic process (1); cyclic nucleotide catabolic process (1); ribonucleotide catabolic process (11); diadenosine polyphosphate catabolic process (2); pyridine nucleotide catabolic process (9)
Aspect: biological process
Evidence codes: IEA electronic annotation

Genes annotated directly (1):
- CAGL0L02607g: acts upstream of or within, IEA

Further genes annotated to more specific terms (13):
CAGL0L09581g CAGL0G04147g CAGL0H07667g TPI1 CAGL0K01705g CAGL0K11297g CAGL0I05698g GND1 CAGL0L04422g GLK1 CAGL0E05610g PGI1 FBA1
